Organism: Homo sapiens
Source: ChEA3 tissue library, circulatory
Content: genes co-expressed with the factor in samples of this tissue

Co-expressed genes (300):
PLA2G12A, PCSK2, SLC46A1, TPTE2P2, GRM6, FAM110B, ZNF365, PCDHA10, COL10A1, AC008132.13, KLHL30, TSPAN31, RP11-680E19.1, PRLHR, CDH17, TPTE2P6, ZNF844, DOCK5, PCDHB11, KLHL27, STX1B, SPATA31C1, HOATZ, FBXL17, SLC19A4P,
WDSUB1, KCNIP4, MTND1P10, CTD-2583A14.10, TM4SF20, FAM9B, RP11-428G5.7, IL12B, HNRNPKP3, CDK7P1, RPL21P127, RPS11P6, CTD-2290C23.2, ZNF418, CEP44, APOF, AMY2B, SLC39A11, RP11-169L17.3, RP11-462B18.1, SIGLEC14, ACTG1P21, DDX3P1, ADARB2, EEF1AKMT3,
HSD17B13, NTNG2, LGSN, DPPA2, TCEANC, GOLGA6L6, ARL5C, ODAPH, SMPD3, RP1-34L19.1, C20orf144, AGBL3, SRGAP1, RP11-229P13.2, TMEM150B, DNAH10OS, PPP1R27, GTF2H5, RP11-889L3.1, FOXI2, RP11-266I3.1, ARHGAP42, TMEM169, PREPL, RP5-961K14.2,
DET1, OR1AB1P, CDHR3, ZNF527, SEC14L3, DNAH7, AC004692.5, APOBEC3A, STAM2, NBEAP1, SLC30A4, SLC10A1, RAB2B, NFASC, RAB39A, ZNF563, HYKK, ZNF573, RP11-350G24.2, VAX1, BEST1, AGBL2, AL356289.1, CTD-3105H18.14, SEC22B,
RBMY2FP, RP11-648O15.1, BORCS5, CCDC158, SLC35D1, ZNF540, RP11-12M9.4, CTD-2192J16.17, NCMAP, RP11-290L1.4, RSPH3, SPICE1, GCNT7, SLC35D4, PCDHB16, NUBPL, TUB, HACD4, CDC42P3, RP11-43P5.1, TUNAR, MR1, AVIL, ZNF595, AC136616.1,
CFAP107, RP11-8J23.1, SETP9, RP11-244J10.1, METTL21EP, GLRA1, C8orf44, HHAT, KHDRBS2, TSPAN19, RP11-244N20.7, RP11-613F7.1, CRB2, RP11-428P16.3, SCGB2A2, KLHL28, PAK5, RPL7P32, NUTF2P2, ZNF7, GSTT4, NPM1P11, RPL31P58, TERB2, AC016582.2,
OSTCP1, RP11-324H7.1, SLC25A51P3, RP11-40G16.1, ACTBP8, DUSP19, BUB1B-PAK6, CTD-2325K12.1, SUMO1P2, SETP16, ARL6IP1P1, FFAR4, ZNF90P3, AC002310.17, CD160, LRRD1, CNKSR2, CROCCP3, ESRRB, TAFA2, AL590762.6, TMEM260, USP12PX, NADK2, ZNF726,
LRRC19, RBPJ, CBX1P1, TMEM167B, ETFBKMT, RPL21P121, RP5-1000K24.2, XPNPEP3, OTUD6A, ANKRD42, R3HDM2, CTD-2060C23.1, BMS1P13, ARHGAP42P4, FSCN1P1, GANC, GYG2P1, CATSPERG, RP11-255B23.1, ZNF570, NMUR1, PCDHGA6, PRSS8, CDC42P4, ZNF667,
CTD-2515H24.1, MYLK, ZNF568, ZNF333, EIF5A2, RP11-77H9.1, MYO15A, INSYN1, MAPDA, RPSAP26, STMP1, AC009065.1, AMD1P4, CLEC4C, AC138517.6, A1BG, NANOGP1, DCHS2, HEMK1, AC018463.4, ZNF559-ZNF177, MTND6P3, ALDH3B1, ZNF432, ACVR2A,
TTLL7, CLCC1, ZNF415, RPL7P20, PP2D1, NIPAL3, NPAP1P2, CIBAR1P2, AC083899.1, KNG1, NUGGC, ZNF962P, ZIK1, PEX11A, CTC-512J14.7, CSMD2, ZNF419, YIPF6, PAAF1, C3orf70, RGS17, LMBRD2, LONP2, ZFP2, RP11-849F2.10,
MAPK10, USP29, BMS1P9, FABP2, MMGT1, MEIOC, GPX1P2, RHBDD1, MTND4P30, ACTBP11, KBTBD7, HSPB9, ZNF660, GPR61, PAICSP1, KAZN, ZNF790, CTBS, RP11-494K3.2, ZNF490, ASB18, ZNF649, RNF222, AC025335.1, DBT,
NT5DC3, PTAFR, ARMH4, DPY19L1P1, SEC14L6, NANOS1, CYP4F62P, ZC3H12B, NIPAL2, SETP4, DNAL1, ZNF439, NQO2, PCDHGB4, CEPT1, CFAP206, TRAPPC2, AKAP7, ZNF773, ALG14, C5, UNC79, ARL14EP, DISP2, RLIMP2

Transcription factor: ZNF135 (zinc finger protein 135)
